DLX6-AS1
Homo sapiens, miEAA, NPInter mature

microRNAs (2):
hsa-miR-144-3p, hsa-miR-424-5p
